Compounds and their targets, DGIdb
Organism: Homo sapiens

CA-170: CD274 (TTD); VSIR (TTD)
ANTI-PD-L1 MONOCLONAL ANTIBODY MDX-1105: CD274 (antibody, immunotherapy; MyCancerGenome)
SUGEMALIMAB: CD274 (binder; ChEMBL, JAX-CKB)
ENVAFOLIMAB: CD274 (binder; ChEMBL, TTD)
PACMILIMAB: CD274 (binder; ChEMBL, TTD)
INCB-086550: CD274 (inhibitor; ChEMBL)
SHR-1316: CD274 (inhibitor; ChEMBL)
COSIBELIMAB: CD274 (inhibitor; ChEMBL)
DANBURSTOTUG: CD274 (inhibitor; ChEMBL)
SOCAZOLIMAB: CD274 (inhibitor; ChEMBL, JAX-CKB)
OMBURTAMAB I-131: CD276 (TTD)
Omburtamab I-124: CD276 (TTD)
IODINE I 124 OMBURTAMAB: CD276 (TTD)
ENOBLITUZUMAB: CD276 (antibody, modulator; ChEMBL, GuideToPharmacology, TTD)
OBRINDATAMAB: CD276 (antibody; GuideToPharmacology, TTD)
8H9 131I: CD276 (binder; ChEMBL)
GUSPERIMUS TRIHYDROCHLORIDE: CD28 (NCI)
BENZODEPA: CD28 (TTD)
AU101: CD28 (TTD)
TGN 1412: CD28 (TdgClinicalTrial)
TGN-1412: CD28 (agonist; ChEMBL)
LULIZUMAB PEGOL: CD28 (antibody, inhibitor; ChEMBL, GuideToPharmacology, TTD)
CART33 cells: CD33 (TTD)
Actimab-M: CD33 (TTD)
HuM195/rGel: CD33 (TTD)
Allogeneic CART-33: CD33 (TTD)
ANTI-CD33 CAR T-CELLS: CD33 (TTD)
VIXTIMOTAMAB: CD33 (TTD)
CAR-T cells targeting CD33: CD33 (TTD)
ACTINIUM AC 225 LINTUZUMAB: CD33 (TTD)
ELUVIXTAMAB: CD33 (TTD)
CART-33 cells: CD33 (TTD)
BI-836858: CD33 (TTD)
EMERFETAMAB: CD33 (TTD)
HuM-195-Ac-225: CD33 (TTD)
CD33-specific gene-engineered T cells: CD33 (TTD)
CD33-CAR-T Cell: CD33 (TTD)
LINTUZUMAB: CD33 (antibody, other/unknown; ChEMBL, GuideToPharmacology, TdgClinicalTrial)
VADASTUXIMAB TALIRINE: CD33 (antibody; GuideToPharmacology, TTD)
ONCOLYSIN M: CD33 (binder; ChEMBL)
